Relations of Homo sapiens TEKT4P2 in curated interaction databases, through Pathway Commons

TEKT4P2 interacts with ARAF (BioGRID) [PMID 21988832]; HNRNPA1L2 (BioGRID) [PMID 33961781]; TPK1 (BioGRID) [PMID 33961781].